# SOX7 (SRY-box transcription factor 7)

Organism: Homo sapiens
Source: ChEA3 tissue library, other lower GI
Content: genes co-expressed with the factor in samples of this tissue

Co-expressed genes (300):
HLA-DOB, DUOXA1, CTNNA2, NDUFC2, ASRGL1, ACP6, GMPR, SOX17, RNF183, NALF2, DUOX1, IL20RA, GGTA1P, ADAMTS8, FAM120B, TPD52L1, SQLE, CSRP2, ERLEC1, WHRN, PPA1, MSX1, OPRK1, PLA2G4F, RNASET2,
HMGB3, ECI2, PRKX, LCN12, OFD1, CES4A, TESMIN, FAM174B, GNG11, DLX6, CITED4, HERPUD1, CREB3L1, HOXB3, MPHOSPH10, SLAIN1, PEBP4, HEY1, SERPINA5, PAX2, ALDH3B2, TM4SF1, SLC7A1, STX19, METAP1,
GJB6, SORD, UPK1B, CKMT2, CNOT11, ANKRD35, ST3GAL6, STX18, KCNK13, SORBS2, HGD, HEY2, ILDR1, ALDH6A1, SUSD4, CYB5A, SLC7A4, DYNC1I1, KHDRBS3, DLX5, ELAPOR1, SMS, TLE1, SERPINB9, SLC25A48,
ALOX12B, ATP6V0E2, ZNF528, LARGE2, GGCT, COA8, OCIAD2, TMEM101, LPAR3, WFDC2, CCN3, STXBP6, ALPL, TFCP2L1, ABCG1, FOLR1, CRACR2B, GPT2, SULT2B1, BAG5, ATP6V1H, TLR5, SLC25A29, DNAJC15, L3MBTL4,
NPDC1, ANKRD66, RAB4A, NDRG2, TFPI2, FARSB, SAT1, ZNF589, KCNG1, SPAG8, PIR, MPPED2, CST1, WWC1, TMSB10, ATP6V1G1, ENTREP1, SNTN, SCGB1D2, LRRC1, SLC25A38, HOXB7, HMGN3, PLPP2, STEAP4,
CNDP2, THEM4, AKAP14, TMED3, MMP26, ADK, ATP2B2, POU5F1B, SVIP, SMIM22, SH3GLB2, TSTD1, IDH1, ARRDC1, RHEX, AK4, SUDS3, GMNN, SYT2, GRHL1, CAPSL, SLC46A2, CFAP95, TM7SF2, PDLIM1P4,
CAPS, ENDOG, SLC26A4, TUBB4B, PITPNM3, CCDC81, KIF27, MUC1, HID1, ATP6V1C2, SUFU, HSF4, KLHL31, ZSWIM4, ARL4D, SMAD9, NAPSB, SLC43A1, PRKAG2, RNF125, BRF1, LRRC23, TLCD1, CCDC146, TUBA4B,
MTARC1, FOXA2, TEKT2, UBE2D2, DUSP14, SPAG4, HOMER2, GRHL2, DNAI2, SYBU, SPA17, HPRT1, TTC21A, ZNF750, TEC, CBR3, HOXB8, LRRC46, CIMAP3, PAPSS1, CFAP77, KREMEN2, CWH43, ANO10, SRRM1,
UCK2, CKB, DNAI1, SERPINA4, CRIP2, KRT8P28, MRPL3, ODAD4, HLA-DMB, CFAP144, KRTCAP3, BCAP29, HOATZ, ACSM3, CIMIP1, TRMT10A, DUSP4, RIIAD1, PRR15, HMGN5, CCNO, SPEF1, SCGB1D4, CCDC170, ELP3,
KCNC3, ACOX3, MCEE, MYCBP, CFAP126, SEC14L1, CFAP161, AP1S3, BTG3, RP3-454G6.2, ACP3, CFAP276, TCEA3, BAIAP2, FGL1, EFCAB12, ADARB2, GNAS, CIBAR2, DNALI1, PINX1, BARD1, RNF8, MFSD6L, RHPN1,
SPMIP6, DENND2C, TAF1D, CNGA1, PIERCE1, DCXR, PCLO, DNAJB13, ZNF880, MAPK15, FXYD4, RIBC2, PRXL2A, STXBP2, CREB3L4, CFAP107, RAB25, CFAP53, SH3YL1, MANSC1, ABRACL, SLC15A2, LPAR2, COX17, PLEKHB1,
CYP26A1, ARHGAP8, MOGAT1, FAM81B, SHISA8, IFT27, WDR77, PCDH7, CFAP45, LDLRAD1, SCNN1A, PLCB1, PXMP4, VWA3B, RASSF4, CLDN22, SYNE4, RSPH1, C6orf52, TMEM141, NHERF2, KYAT1, FHAD1, CCDC78, HOXB5
